Gene set: hsa-miR-3120-5p
Species: Homo sapiens
Database: Harmonizome dataset TargetScan Predicted Conserved microRNA Targets
Link: http://www.targetscan.org/cgi-bin/targetscan/vert_70/targetscan.cgi?mirg=hsa-miR-3120-5p
Set type: microRNA
Association: target gene-microRNA associations predicted using conserved miRNA seed sequences
Measurement: association by computational motif search

Genes (227):
PFN2, AKAP6, KCNC4, TAF5, BDP1, PSEN1, HIVEP1, IER5, DTNA, MATR3, CLSPN, LUC7L3, IGF1, SNPH, RFX2, SMAD3, ADAMTS4, PKDCC, IQSEC2, SMAD4, ZNF232, FYTTD1, SPPL3, OTUD5, PDK2,
DYSF, PIN4, LY9, ZNF148, RAD51D, SYNGR3, MARCHF5, EFNA3, CHCHD7, PHC2, GRIN1, KPNA6, RNF43, PTPN5, N4BP2, RBFOX2, RNF144A, HSPB7, CNOT2, STK40, NSD1, TSHZ3, PTPN18, PI4K2A, C2orf72,
RPS6KA4, CSNK2A1, TPD52L3, LYRM9, ELMOD1, HECTD4, TCEANC2, RPRD2, FLNB, PLPP3, GNG2, NRIP1, POLR2F, TNFSF13B, MMP24, C1orf115, WTAP, UBE2F, MEIS2, SNX27, KLF4, NAA15, PRELID2, SMO, DSCAM,
KMT2D, DRAM1, IPO9, SLC4A4, DPYSL3, RIMKLB, PHF23, SLCO3A1, CX3CL1, MYT1L, DLG4, GLS2, PAPPA, ADAM12, RAB2A, CACNA1I, CASP9, LMX1B, FAM131A, CDK18, FAM229B, ZRANB1, SAE1, GLIS3, PDE4A,
PPP1R13B, RBM15B, CDC42BPA, OSBPL3, LRTM2, PITPNA, GLP1R, EP300, ZNF81, MKRN1, ATG7, KIF1A, SZRD1, VAV3, PLEC, PDCD1LG2, GAPVD1, ILRUN, CELF3, NFAM1, EGLN1, ILDR2, PDAP1, CCDC106, ZDHHC9,
USP27X, SENP5, IGF2BP3, PLCXD3, ARC, GDF11, MTDH, TMEM184B, IRX6, ADAM19, ENAH, HDX, ELAVL1, MEF2D, CPSF7, WBP1L, KCTD9, ZNF319, WWC3, PPP1R2, NCMAP, CLCF1, CAMKK1, NOVA1, MYO1C,
PLXNB2, TRAF7, TNFSF15, NCAN, ARHGEF15, FAM120C, JAKMIP3, DYRK1A, MEF2C, PTMS, ASPNAT, LMOD1, KIAA1755, PAFAH2, EPN3, DLG3, NALF2, E2F2, PECAM1, UBE2Z, NXF1, NLGN2, SPSB4, CNNM1, FRMD4A,
RBFOX1, FAM3A, ERP44, SOX11, IP6K1, KCMF1, MYLK2, RAB29, SERBP1, ADGRL1, PPM1E, FRMPD4, LCLAT1, GLIS2, ZBTB40, AKT3, CILK1, LOX, BMP8B, ONECUT2, DLG2, HAP1, ASB6, FAM167A, C1orf21,
ZBTB47, MAFF, STX3, STN1, ST8SIA1, TTBK1, PEG3, TBC1D13, ETV6, TMF1, TMEM132E-DT, LSAMP, ZNRF3, NCDN, KLHL6, MAP4K4, IGF2BP1, BMP8A, ZDHHC18, MACC1, GABRB2, RAB22A, RIMKLA, HIF1AN, HES2,
NFIA, TSHZ2
